# intra-Golgi vesicle-mediated transport

Organism: Nakaseomyces glabratus CBS 138
Source: Gene Ontology annotations
Aspect: biological process
Evidence codes: IEA electronic annotation

The directed movement of substances within the Golgi, mediated by small transport vesicles. These either fuse with the cis-Golgi or with each other to form the membrane stacks known as the cis-Golgi reticulum (network).

Genes annotated directly (1):
- CAGL0M08162g: acts upstream of or within, IEA

Identifier: GO:0006891
Synonyms: intra-Golgi transport
Parent terms: is a Golgi vesicle transport
